Organism: Homo sapiens
Source: Harmonizome dataset HMDB Metabolites of Enzymes
Set type: metabolite
Association: protein-metabolite associations by manual literature curation
Measurement: association by literature curation

Genes (34):
- CETP (cholesteryl ester transfer protein)
- APOB (apolipoprotein B)
- SLC27A1 (solute carrier family 27 member 1)
- MOGAT3 (monoacylglycerol O-acyltransferase 3)
- CPT2 (carnitine palmitoyltransferase 2)
- LPL (lipoprotein lipase)
- APOA5 (apolipoprotein A5)
- APOC3 (apolipoprotein C3)
- MOGAT1 (monoacylglycerol O-acyltransferase 1)
- DGAT2 (diacylglycerol O-acyltransferase 2)
- LIPG (lipase G, endothelial type)
- PNLIPRP1 (pancreatic lipase related protein 1)
- CPT1B (carnitine palmitoyltransferase 1B)
- DGAT1 (diacylglycerol O-acyltransferase 1)
- APOA4 (apolipoprotein A4)
- PNPLA3 (patatin like domain 3, 1-acylglycerol-3-phosphate O-acyltransferase)
- MGLL (monoglyceride lipase)
- PNLIP (pancreatic lipase)
- APOA1 (apolipoprotein A1)
- CES1 (carboxylesterase 1)
- LIPC (lipase C, hepatic type)
- LIPE (lipase E, hormone sensitive type)
- PLB1 (phospholipase B1)
- CD36 (CD36 molecule (CD36 blood group))
- MTTP (microsomal triglyceride transfer protein)
- PNLIPRP2 (pancreatic lipase related protein 2 (gene/pseudogene))
- APOE (apolipoprotein E)
- LIPF (lipase F, gastric type)
- MOGAT2 (monoacylglycerol O-acyltransferase 2)
- CPT1A (carnitine palmitoyltransferase 1A)
- PNPLA4 (patatin like domain 4, phospholipase and triacylglycerol lipase)
- P4HB (prolyl 4-hydroxylase subunit beta)
- CEL (carboxyl ester lipase)
- LIPA (lipase A, lysosomal acid type)

Gene set: TG(18:0/22:4(7Z,10Z,13Z,16Z)/18:4(6Z,9Z,12Z,15Z))
Link: http://www.hmdb.ca/metabolites/HMDB45256
